Gene set: ganglion development
Species: Homo sapiens
Database: Harmonizome dataset GO Biological Process Annotations 2025
Description: The process whose specific outcome is the progression of a ganglion over time, from its formation to the mature structure. (Gene Ontology, GO_0061548)
Link: http://amigo.geneontology.org/amigo/term/GO:0061548
Set type: biological process
Association: gene-biological process associations from curated gene annotations
Measurement: association by literature curation

Genes (12):
- FZD9 (frizzled class receptor 9)
- PHOX2B (paired like homeobox 2B)
- ASCL1 (achaete-scute family bHLH transcription factor 1)
- SEMA3A (semaphorin 3A)
- INSM1 (INSM transcriptional repressor 1)
- POU4F2 (POU class 4 homeobox 2)
- SEMA3F (semaphorin 3F)
- NRP1 (neuropilin 1)
- UNC5C (unc-5 netrin receptor C)
- NRP2 (neuropilin 2)
- TUBB3 (tubulin beta 3 class III)
- CTNNB1 (catenin beta 1)
